nucleus localization
Rattus norvegicus, Gene Ontology annotations

Any process in which the nucleus is transported to, and/or maintained in, a specific location within the cell.

Identifier: GO:0051647
Synonyms: cell nucleus localization; establishment and maintenance of nucleus localization; localization of nucleus; nucleus localisation
Parent terms: is a organelle localization
Child terms with annotated genes: nuclear migration (43); maintenance of nucleus location (1)
Aspect: biological process
Evidence codes: ISO sequence orthology

Genes annotated directly (3):
- Bin1 (bridging integrator 1): involved in, ISO
- Tlk2 (tousled-like kinase 2): involved in, ISO
- Cdk9 (cyclin-dependent kinase 9): involved in, ISO

Genes annotated directly: acts upstream of or within, ISO (5):
Cdc42, Dmd, Cav3, Ehbp1l1, Pabpc1l

Further genes annotated to more specific terms (43):
- Tmem201 (transmembrane protein 201)
- Syne1 (spectrin repeat containing nuclear envelope protein 1)
- Dctn3 (dynactin subunit 3)
- Pafah1b1 (platelet-activating factor acetylhydrolase 1b, regulatory subunit 1)
- Lmnb1 (lamin B1)
- Dock7 (dedicator of cytokinesis 7)
- Sun2 (Sad1 and UNC84 domain containing 2)
- Syne2 (spectrin repeat containing nuclear envelope protein 2)
- Tacc3 (transforming, acidic coiled-coil containing protein 3)
- Tacc1 (transforming, acidic coiled-coil containing protein 1)
- Dync1h1 (dynein cytoplasmic 1 heavy chain 1)
- Ntn1 (netrin 1)
- Efcc1 (EF-hand and coiled-coil domain containing 1)
- Myh10 (myosin heavy chain 10)
- Actb (actin, beta)
- Slit1 (slit guidance ligand 1)
- Dctn1 (dynactin subunit 1)
- Cdc42bpa (CDC42 binding protein kinase alpha)
- Actr10 (actin related protein 10)
- Dctn2 (dynactin subunit 2)
- Hook3 (hook microtubule-tethering protein 3)
- Cep120 (centrosomal protein 120)
- Fhod1 (formin homology 2 domain containing 1)
- Pcm1 (pericentriolar material 1)
- Nudc (nuclear distribution C, dynein complex regulator)
- Lmna (lamin A/C)
- Get4 (guided entry of tail-anchored proteins factor 4)
- Pax6 (paired box 6)
- Tacc2 (transforming, acidic coiled-coil containing protein 2)
- Sun1 (Sad1 and UNC84 domain containing 1)
- Capza1 (capping actin protein of muscle Z-line subunit alpha 1)
- Dctn5 (dynactin subunit 5)
- Clmn (calmin)
- Dctn6 (dynactin subunit 6)
- Nherf1 (NHERF family PDZ scaffold protein 1)
- Capzb (capping actin protein of muscle Z-line subunit beta)
- Sirt1 (sirtuin 1)
- Hhex (hematopoietically expressed homeobox)
- Lmnb2 (lamin B2)
- Dctn4 (dynactin subunit 4)
- Kif1a (kinesin family member 1A)
- Actr1a (actin related protein 1A)
- Ptk2 (protein tyrosine kinase 2)
